microRNA set: P05916 Opioid prodynorphin pathway
Species: Rattus norvegicus
Database: miEAA, miRWalk Pathways mature

microRNAs (3):
- rno-miR-128-3p
- rno-miR-146a-5p
- rno-miR-290
